Organism: Homo sapiens
Source: MSigDB 2026.2.Hs, GO molecular function

Members (27):
ATP10D ABCB4 ABCA2 ATP9A ATP11A ABCA3 ABCB1 ATP8A2 ATP11C ATP11B ATP10A ATP8A1 ABCA1 ATP9B ABCA12 ATP8B2 ATP8B4 CDC50B ATP10B ABCA4 ATP8B3 MFSD2A ABCA7 RFT1 ATP8B1
ABCG1 CDC50A

Set: GOMF_ATPASE_COUPLED_INTRAMEMBRANE_LIPID_CARRIER_ACTIVITY
ATPase-coupled intramembrane lipid carrier activity
Exact source: GO:0140326
